Organism: Caenorhabditis elegans
Source: WormEnrichr library Anatomic Associations WormBase 2018
Set type: genes associated with an anatomical structure

Genes (9):
- tbx-8 (T-box transcription factor tbx-8)
- elt-2 (Transcription factor elt-2)
- rsks-1 (Ribosomal protein S6 kinase beta)
- F53H8.3 (Major facilitator superfamily (MFS) profile domain-containing protein)
- smp-1 (Sema domain-containing protein;Semaphorin-1A)
- tbx-9 (T-box transcription factor tbx-9)
- unc-32 (V-type proton ATPase 116 kDa subunit a 1)
- F22B7.9 (uncharacterized protein)
- pha-4 (Defective pharyngeal development protein 4)

Gene list: Eal(WBbt:0006441)
